GO term: ethanol binding
Species: Gallus gallus
Database: Gene Ontology annotations
Description: Binding to ethanol, CH(3)-CH(2)-OH.
Identifier: GO:0035276
Parent terms: is a anion binding; is a alcohol binding
Aspect: molecular function
Evidence codes: IEA electronic annotation

Genes annotated directly (1):
- PRKCE (protein kinase C epsilon): enables, IEA
